Disease: non-syndromic X-linked intellectual disability
Species: Rattus norvegicus
Database: Rat Genome Database disease ontology annotations
Description: A non-syndromic intellectual disability characterized by a X-linked inheritance pattern.
Identifier: DOID:0050776
Synonyms: X-linked non-specific mental retardation
Parent terms: is a non-syndromic intellectual disability; is a X-Linked Intellectual Developmental Disorders
Child terms with annotated genes: non-syndromic X-linked intellectual developmental disorder 111 (2); non-syndromic X-linked intellectual disability 106 (1); non-syndromic X-linked intellectual disability 104 (1); non-syndromic X-linked intellectual disability 19 (1); non-syndromic X-linked intellectual disability 103 (1); non-syndromic X-linked intellectual disability ARX-related (1); non-syndromic X-linked intellectual disability 21 (1); non-syndromic X-linked intellectual disability 58 (1); non-syndromic X-linked intellectual disability 99 (1); non-syndromic X-linked intellectual disability 50 (1); non-syndromic X-linked intellectual disability 81 (1); non-syndromic X-linked intellectual disability 9 (1); non-syndromic X-linked intellectual disability 96 (1); non-syndromic X-linked intellectual disability 105 (1); chromosome Xp11.22 duplication syndrome (1); non-syndromic X-linked intellectual disability 1 (2); non-syndromic X-linked intellectual disability 100 (1); non-syndromic X-linked intellectual disability 90 (1); non-syndromic X-linked intellectual disability 91 (1); non-syndromic X-linked intellectual disability 98 (1); non-syndromic X-linked intellectual disability 93 (1); non-syndromic X-linked intellectual disability 97 (1); non-syndromic X-linked intellectual disability 101 (1); non-syndromic X-linked intellectual disability 63 (1); non-syndromic X-linked intellectual disability 30 (1); non-syndromic X-linked intellectual disability 107 (1); non-syndromic X-linked intellectual disability 46 (1); non-syndromic X-linked intellectual disability 41 (1); Non-syndromic X-linked intellectual developmental disorder 114 (1)
Evidence codes: ISO sequence orthology; ISS sequence or structural similarity

Genes annotated directly (11):
- Aff2 (ALF transcription elongation factor 2): ISO from ClinVar PMID:25741868
- Mecp2 (methyl CpG binding protein 2): ISO from ClinVar PMID:15351775
- Ptchd1 (patched domain containing 1): ISO from ClinVar PMID:25131214
- Dlg3 (discs large MAGUK scaffold protein 3): ISS from MouseDO
- Clcn4 (Cl-/H+ antiporter 4): ISO from ClinVar PMID:25741868
- Rlim (ring finger protein, LIM domain interacting): ISO from ClinVar PMID:25644381
- Znf81 (zinc finger protein 81): ISO from ClinVar
- Fgd1 (FYVE, RhoGEF and PH domain containing 1): ISO PMID:11940089
- Smarca1 (SNF2 related chromatin remodeling ATPase 1): ISO from ClinVar PMID:25741868
- Iqsec2 (IQ motif and Sec7 domain ArfGEF 2): ISS from MouseDO
- Gdi1 (GDP dissociation inhibitor 1): ISO PMID:9620768; ISO PMID:9668174; ISS from MouseDO

Further genes annotated to more specific terms (27):
Acsl4, Arhgef6, Arx, Brwd3, Frmpd4, Ftsj1, Huwe1, Il1rapl1, Kif4a, Klhl15, Mid2, Nexmif, Ogt, Pak3, Rps6ka3, Slitrk2, Smc1a, Spta1, Srpk3, Steep1, Syn1, Syp, Tspan7, Usp27x, Usp9x,
Zdhhc15, Zfp711
